# Type IC Spiral Ganglion Neuron Brain Mouse

Organism: Mus musculus
Source: Enrichr library CellMarker 2024
Set type: marker genes of a cell type
Resource: http://bio-bigdata.hrbmu.edu.cn/CellMarker/

Genes (182):
Chst9, Slc17a6, Islr2, Glis1, Nmrk1, Kcnip2, Fkbp9, Cyth3, Sptb, Mgat4c, Arnt2, Plod2, Lgr5, Elmod1, Sh2d7, Hopx, Cdh4, Adgrb3, Pcsk2, Slitrk2, Kif26b, Rhbdl1, Fam3c, Kcnj9, Eva1c,
Pcsk5, Majin, Myom3, Plce1, Emb, Terf2, Serp2, Tsku, Adgra1, Drd1, Ndst4, Nalcn, Rgs12, Ggact, Sphkap, Rasgrf1, Dach1, Pnck, Plcd4, Lrrcc1, Cdh8, Rnd2, Insyn1, St6galnac3, Rab15,
Dipk2a, Tjp2, Sema3f, Crim1, Prr15, Glce, Prrt2, Crtac1, Tagln3, Lgi1, Magi1, Tenm2, Fut8, Negr1, Dusp6, Pcdh9, Anks1b, Egflam, Tmem117, Myo1h, Mknk1, Timp3, Fgf5, Camk1d, Galntl6,
Thrsp, Scn2b, Samd11, Rph3a, Slco4a1, Ldha, Lemd1, Vat1l, Map3k20, Ntng1, Cyp1b1, Tmprss7, Mef2c, Galnt14, Shisal1, Obi1, Fanca, Mstn, Dcc, Atp11a, Ust, Rgs10, Neurod1, P3h4, Triobp,
Antxr1, Fmn1, Clrn1, Cit, Galnt13, Thpo, Mrps6, Bhlhe22, Pirt, Boc, Gpx8, Parva, Pou4f1, Cacna1e, Fscn2, Ptk7, Cplx2, Slc9a9, Tmem47, Gab1, Elfn2, Sorbs2, Clec18a, Sema3a, Tspan2,
Mcub, Sema4d, Slit2, Faim2, Esr2, Ncald, Rbfox3, Gpr155, Lrrk2, Galk2, Spock1, Ush1g, Robo2, Cacng5, Espn, Khdrbs2, Gstp1, Kcnip1, Prkar2b, Ndst3, Ppp1r3b, Gldn, Pcp4l1, Hmcn1, Apex1,
B4galt4, Sncg, Kcnc2, Krt28, Ttyh2, Hrh3, Runx1t1, Lypd1, Zeb2, Arpp21, Satb1, Kcnk3, Diras2, Mcm6, Fam43b, Luzp2, Cd164l2, Grm8, Plxna2, Ehbp1l1, Cckar, Plcxd2, Dcbld2, Epb41l4a, Fkbp11,
Nell1, Pcbd1, Grxcr2, Robo1, Adprhl1, Dennd2c, Cpne6
